Phenotype: alkaline pH resistance: decreased
Species: Candida albicans SC5314
Database: Candida Genome Database phenotype annotations
Description: The level of resistance to alkaline pH.

Genes whose perturbation gives this phenotype (24):
- MDS3 (Mds3p): null, homozygous diploid, systematic mutation set, slight growth defect at pH 9 PMID:12524333; null, homozygous diploid, classical genetics, YPD medium, pH 9 PMID:20457806
- SNF7 (ESCRT-III subunit protein): null, homozygous diploid, classical genetics, YPD pH 9, 2 days at 37 degrees C PMID:20581294; null, homozygous diploid, classical genetics PMID:20026677; null, homozygous diploid, classical genetics, pH 9 PMID:15590834; 1 more
- VPS20 (ESCRT-III subunit protein): null, homozygous diploid, classical genetics, YPD pH 9, 2 days at 37 degrees C PMID:20581294
- PHR1 (Phr1p): null, homozygous diploid, classical genetics PMID:37723578
- ERG24 (delta(14)-sterol reductase): null, homozygous diploid, classical genetics PMID:26231054
- RIM21 (Rim21p): null, homozygous diploid, classical genetics, solid SC medium at pH 10.0 PMID:19230847
- VMA10 (H(+)-transporting V1 sector ATPase subunit G): null, homozygous diploid, classical genetics PMID:31542189
- RIM9 (Rim9p): null, homozygous diploid, classical genetics, solid SC medium at pH 10.0 PMID:19230847
- CMP1 (calcineurin catalytic subunit A): null, homozygous diploid, classical genetics PMID:12933882; null, homozygous diploid, classical genetics PMID:16790813
- VMA7 (H(+)-transporting V1 sector ATPase subunit F): null, homozygous diploid, classical genetics PMID:15870472
- TFP1 (H(+)-transporting V1 sector ATPase subunit A): null, homozygous diploid, classical genetics, pH 8.0 PMID:25220074
- VMA2 (H(+)-transporting V1 sector ATPase subunit B): repressible, heterozygous diploid, classical genetics, pH 8.5 PMID:25038082
- VPS36 (ESCRT-II subunit protein): null, homozygous diploid, classical genetics, YPD pH 9, 2 days at 37 degrees C PMID:20581294
- HAP43 (Hap43p): null, homozygous diploid, systematic mutation set, pH 10.5, strongly sensitive PMID:20041210
- SIT4 (type 2A-related serine/threonine-protein phosphatase): null, homozygous diploid, classical genetics, YPD medium, pH 9 PMID:20457806
- SEF1 (Sef1p): null, homozygous diploid, classical genetics PMID:22073120; null, homozygous diploid, systematic mutation set, pH 10.5, strongly sensitive PMID:20041210
- VPS28 (ESCRT-I subunit protein): null, homozygous diploid, classical genetics, YPD pH 9, 2 days at 37 degrees C PMID:20581294; null, homozygous diploid, classical genetics PMID:16299290
- HAP5 (Hap5p): null, homozygous diploid, systematic mutation set, pH 10.5, strongly sensitive PMID:20041210
- RIM20 (Rim20p): null, homozygous diploid, classical genetics, pH 9 PMID:15590834
- ERG2 (C-8 sterol isomerase): null, homozygous diploid, classical genetics PMID:26231054
- VMA4 (H(+)-transporting V1 sector ATPase subunit E): null, homozygous diploid, classical genetics PMID:31542189
- VPS22 (ESCRT-II subunit protein): null, homozygous diploid, classical genetics, YPD pH 9, 2 days at 37 degrees C PMID:20581294
- HAP2 (Hap2p): null, homozygous diploid, systematic mutation set, pH 10.5, strongly sensitive PMID:20041210
- RIM101 (alkaline-responsive transcriptional regulator): null, homozygous diploid, systematic mutation set, pH 10.5, strongly sensitive PMID:20041210; null, homozygous diploid, systematic mutation set, slight growth defect at pH 9 PMID:12524333; null, homozygous diploid, classical genetics, pH 9 PMID:15590834; 1 more
